Organism: Macaca mulatta
Source: Gene Ontology annotations
Aspect: cellular component
Evidence codes: IEA electronic annotation

Genes annotated directly (2):
- CPLX1 (complexin 1): part of, IEA
- CPLX2 (complexin 2): part of, IEA

GO term: synaptobrevin 2-SNAP-25-syntaxin-3-complexin complex
A SNARE complex that contains synaptobrevin 2 (VAMP2), SNAP-25, syntaxin 3, and a complexin (or orthologs thereof).
Identifier: GO:0070554
Parent terms: is a SNARE complex
